ARG1 (Homo sapiens): relations recorded in curated interaction databases

ARG1 interacts with ACE2 (BioGRID) [PMID 36057605]; ADIPOR2 (BioGRID) [PMID 35993436]; ALDH3A1 (BioGRID) [PMID 33961781]; ALDH4A1 (BioGRID) [PMID 21988832]; ANXA2 (BioGRID) [PMID 24981860]; APTX (BioGRID) [PMID 33961781]; ARG2 (IntAct/BioGRID/HPRD) [PMID 11849441, 28514442, 33961781]; ATG101 (IntAct/BioGRID) [PMID 20562859]; ATXN1 (IntAct/BioGRID) [PMID 25959826]; AZGP1 (BioGRID) [PMID 24981860]; BLMH (BioGRID) [PMID 24981860]; BMI1 (BioGRID) [PMID 24457600]; BTRC (BioGRID) [PMID 37689310]; CABS1 (BioGRID) [PMID 33961781]; CASP14 (BioGRID) [PMID 24981860]; CBX1 (IntAct/BioGRID) [PMID 27705803]; CBX3 (IntAct/BioGRID) [PMID 27705803]; CCDC51 (IntAct/BioGRID) [PMID 26186194, 28514442, 33961781]; CCDC8 (BioGRID) [PMID 24711643]; CCNF (BioGRID) [PMID 36114006]; CCR1 (BioGRID) [PMID 33961781]; CD274 (BioGRID) [PMID 32941674]; CDC42 (BioGRID) [PMID 31478661]; CDSN (BioGRID) [PMID 24981860]; CFAP298 (IntAct/BioGRID) [PMID 28514442].
ARG1 interacts with CHD3 (BioGRID) [PMID 28977666]; CHD4 (BioGRID) [PMID 28977666]; COP1 (BioGRID) [PMID 37689310]; COPS5 (IntAct) [PMID 21145461]; CSTA (BioGRID) [PMID 24981860]; CYLD (BioGRID) [PMID 27591049]; DCAF12 (BioGRID) [PMID 37689310]; DCD (BioGRID) [PMID 24981860]; DDX24 (BioGRID) [PMID 35864588]; DDX39B (BioGRID) [PMID 32989256]; DSC1 (BioGRID) [PMID 24981860]; DSG1 (BioGRID) [PMID 24981860]; DSP (BioGRID) [PMID 24981860]; E2F6 (IntAct/BioGRID) [PMID 27705803]; EBF2 (BioGRID) [PMID 33961781]; EHF (IntAct/BioGRID) [PMID 28514442]; ERCC3 (BioGRID) [PMID 33961781]; ESR1 (IntAct/BioGRID) [PMID 21182203, 21182205]; EZH2 (BioGRID) [PMID 24457600, 36517590]; FABP5 (BioGRID) [PMID 24981860]; FANCD2 (BioGRID) [PMID 31180492]; FCF1 (IntAct/BioGRID) [PMID 28514442]; FHIP2A (IntAct) [PMID 34882091]; FLG2 (BioGRID) [PMID 24981860]; FLOT1 (IntAct/HPRD) [PMID 17113085].
ARG1 interacts with GABARAP (IntAct) [PMID 20562859]; GABARAPL2 (IntAct) [PMID 20562859]; GALNT9 (BioGRID) [PMID 33961781]; GPR18 (IntAct/BioGRID) [PMID 26186194, 28514442]; GSK3A (IntAct/BioGRID) [PMID 30824926]; GSK3B (IntAct/BioGRID) [PMID 30824926]; HNRNPA1 (BioGRID) [PMID 25324306]; HSPA8 (BioGRID) [PMID 32687490]; JUP (BioGRID) [PMID 24981860]; KDM4A (IntAct/BioGRID) [PMID 24981860]; KPLCE (BioGRID) [PMID 24981860]; KPRP (BioGRID) [PMID 24981860]; KRT17 (BioGRID) [PMID 29859926]; LARP7 (BioGRID) [PMID 26725010]; LOXL2 (BioGRID) [PMID 31409639]; LRRK2 (IntAct) [PMID 31046837]; MALAT1 (BioGRID) [PMID 28973437]; MAX (IntAct/BioGRID) [PMID 27705803]; MCL1 (IntAct/BioGRID) [PMID 28514442]; MCM2 (BioGRID) [PMID 25963833]; METTL14 (IntAct/BioGRID) [PMID 29507755]; MYC (IntAct/BioGRID) [PMID 21150319, 29467282]; NFX1 (BioGRID) [PMID 31059266]; NLRP7 (BioGRID) [PMID 33838681]; NOS1 (HPRD) [PMID 11849441].
ARG1 interacts with NPPA (IntAct/BioGRID) [PMID 28514442]; NTRK1 (BioGRID) [PMID 25921289]; NUDT3 (BioGRID) [PMID 33961781]; OR2A4 (BioGRID) [PMID 33961781]; PCGF6 (IntAct/BioGRID) [PMID 27705803]; PHF8 (BioGRID) [PMID 33961781]; PIGT (BioGRID) [PMID 33961781]; POC1B (BioGRID) [PMID 37689310]; POLR2L (BioGRID) [PMID 33961781]; PPP3CC (BioGRID) [PMID 33961781]; PRNP (BioGRID) [PMID 36543142]; PTDSS1 (BioGRID) [PMID 33961781]; RAD21 (BioGRID) [PMID 22145905]; RANBP9 (BioGRID) [PMID 34383978]; RBBP4 (BioGRID) [PMID 37689310]; RIPPLY3 (BioGRID) [PMID 33961781]; RNF8 (BioGRID) [PMID 35831895]; RPA1 (BioGRID) [PMID 24332808]; RPA2 (BioGRID) [PMID 24332808]; RPA3 (BioGRID) [PMID 24332808]; SAMD12 (BioGRID) [PMID 31406141]; SARAF (BioGRID) [PMID 33961781]; SELENOF (BioGRID) [PMID 33961781]; SERPINB12 (BioGRID) [PMID 24981860]; SETD7 (IntAct/BioGRID) [PMID 24981860].
ARG1 interacts with SH2D3A (BioGRID) [PMID 33961781]; SPICE1 (IntAct/BioGRID) [PMID 28514442]; SPRR1B (BioGRID) [PMID 24981860]; SRSF1 (BioGRID) [PMID 24981860]; ST6GALNAC6 (BioGRID) [PMID 33961781]; SUV39H2 (IntAct/BioGRID) [PMID 27705803]; SUZ12 (BioGRID) [PMID 24457600]; TAF15 (BioGRID) [PMID 29884807]; TBK1 (BioGRID) [PMID 37506885]; TGM3 (BioGRID) [PMID 24981860]; THAP4 (BioGRID) [PMID 33961781]; TNIP1 (BioGRID) [PMID 36898370]; TRAF2 (IntAct) [PMID 30561431]; TRIM25 (BioGRID) [PMID 29117863]; TRIM37 (BioGRID) [PMID 32908313]; TRPC4AP (BioGRID) [PMID 37689310]; TSPAN6 (BioGRID) [PMID 33961781]; UBE2J2 (BioGRID) [PMID 33961781]; UBQLN2 (BioGRID) [PMID 30442662]; UCHL5 (BioGRID) [PMID 21800051]; USP53 (IntAct/BioGRID) [PMID 19615732]; VWA3B (BioGRID) [PMID 33961781]; WDR82 (BioGRID) [PMID 37689310]; WRAP73 (IntAct/BioGRID) [PMID 24981860]; ZC3H18 (BioGRID) [PMID 29298432].
ARG1 interacts with ZC3HC1 (BioGRID) [PMID 33961781]; ZIC1 (IntAct/BioGRID) [PMID 28514442, 33961781]; ZNF598 (BioGRID) [PMID 28685749]; ZRANB1 (BioGRID) [PMID 35944360]; ZUP1 (BioGRID) [PMID 29563501].